Disease: developmental and epileptic encephalopathy 5
Species: Danio rerio
Database: Alliance of Genome Resources disease annotations
Description: A developmental and epileptic encephalopathy characterized by global developmental delay and onset in the first months of life of tonic seizures or infantile spasms that has material basis in heterozygous mutation in the SPTAN1 gene on chromosome 9q34.
Identifier: DOID:0080438
Synonyms: DEE5; early infantile epileptic encephalopathy 5; EIEE5
Parent terms: is a early infantile epileptic encephalopathy; is a autosomal dominant disease; is a developmental and epileptic encephalopathy
Evidence codes: IEA electronic annotation

Associated genes (1):
- sptan1 (spectrin alpha, non-erythrocytic 1): implicated via orthology, IEA based on SPTAN1 (Hsa)
